# DIGOXIN

Organism: Homo sapiens
Source: DGIdb

Targets (33):
- NOS1AP (nitric oxide synthase 1 adaptor protein): PharmGKB
- ATP1A1 (ATPase Na+/K+ transporting subunit alpha 1): inhibitor; ChEMBL, GuideToPharmacology, TEND, TdgClinicalTrial
- ATP1A4 (ATPase Na+/K+ transporting subunit alpha 4): inhibitor; ChEMBL
- FXYD2 (FXYD domain containing ion transport regulator 2): inhibitor; ChEMBL
- TNF (tumor necrosis factor): DTC
- NOS3 (nitric oxide synthase 3): PharmGKB
- AR (androgen receptor): DTC
- NFE2L2 (NFE2 like bZIP transcription factor 2): DTC
- SLCO4C1 (solute carrier organic anion transporter family member 4C1): GuideToPharmacology, TTD
- RGS4 (regulator of G protein signaling 4): DTC
- PAX8 (paired box 8): DTC
- NR3C1 (nuclear receptor subfamily 3 group C member 1): DTC
- VIP (vasoactive intestinal peptide): NCI
- CYP2C9 (cytochrome P450 family 2 subfamily C member 9): DTC
- RORC (RAR related orphan receptor C): DTC
- ATP1B2 (ATPase Na+/K+ transporting subunit beta 2): inhibitor; ChEMBL
- ATP1A3 (ATPase Na+/K+ transporting subunit alpha 3): inhibitor; ChEMBL
- STAT3 (signal transducer and activator of transcription 3): DTC
- CCN2 (cellular communication network factor 2): NCI
- CYP3A4 (cytochrome P450 family 3 subfamily A member 4): DTC
- CYP2D6 (cytochrome P450 family 2 subfamily D member 6 (gene/pseudogene)): DTC
- GMNN (geminin DNA replication inhibitor): DTC
- TSHB (thyroid stimulating hormone subunit beta): NCI
- ATP1A2 (ATPase Na+/K+ transporting subunit alpha 2): inhibitor; ChEMBL
- CST3 (cystatin C): NCI
- CYP1A2 (cytochrome P450 family 1 subfamily A member 2): DTC
- ATAD5 (ATPase family AAA domain containing 5): DTC
- IDH1 (isocitrate dehydrogenase (NADP(+)) 1): DTC
- TAC1 (tachykinin precursor 1): NCI
- ATP1B3 (ATPase Na+/K+ transporting subunit beta 3): inhibitor; ChEMBL
- ABCB1 (ATP binding cassette subfamily B member 1): NCI
- ATP1B1 (ATPase Na+/K+ transporting subunit beta 1): inhibitor; ChEMBL
- CYP2C19 (cytochrome P450 family 2 subfamily C member 19): DTC
